Organism: Homo sapiens
Source: Probes & Drugs

Targets (8):
- KMT2A (lysine methyltransferase 2A): biochemical pActivity 4.7
- LMNA (lamin A/C): biochemical pActivity 4.45
- RORC (RAR related orphan receptor C): biochemical pActivity 4.45
- TGR: biochemical pActivity 4.35
- ALDH1A1 (aldehyde dehydrogenase 1 family member A1): biochemical pActivity 4.42
- MEN1 (menin 1): biochemical pActivity 4.7
- KDM4E (lysine demethylase 4E): biochemical pActivity 4.65
- NPSR1 (neuropeptide S receptor 1): biochemical pActivity 4.9

Compound: PD230510
